# Sensory perception of taste

Organism: Rattus norvegicus
Source: Reactome, Enrichment Map gene sets
Note: members projected from human orthologs

Genes (24):
- Gnat3 (G protein subunit alpha transducin 3)
- Gnb1 (G protein subunit beta 1)
- Gnb3 (G protein subunit beta 3)
- Itpr3 (inositol 1,4,5-trisphosphate receptor, type 3)
- Scnn1a (sodium channel epithelial 1 subunit alpha)
- Scnn1b (sodium channel epithelial 1 subunit beta)
- Scnn1g (sodium channel epithelial 1 subunit gamma)
- Tas1r1 (taste 1 receptor member 1)
- Tas1r2 (taste 1 receptor member 2)
- Tas1r3 (taste 1 receptor member 3)
- Tas2r106 (taste receptor, type 2, member 106)
- Tas2r108 (taste receptor, type 2, member 108)
- Tas2r118 (taste receptor, type 2, member 118)
- Tas2r119 (taste receptor, type 2, member 119)
- Tas2r120 (taste receptor, type 2, member 120)
- Tas2r126 (taste receptor, type 2, member 126)
- Tas2r13 (taste receptor, type 2, member 13)
- Tas2r136 (taste receptor, type 2, member 136)
- Tas2r137 (taste receptor, type 2, member 137)
- Tas2r138 (taste receptor, type 2, member 138)
- Tas2r139 (taste receptor, type 2, member 139)
- Tas2r140 (taste receptor, type 2, member 140)
- Tas2r144 (taste receptor, type 2, member 144)
- Tas2r7

Identifier: R-RNO-9717189.1
